Organism: Mus musculus
Source: miEAA, GO Annotations indirect mature

microRNAs (4):
- mmu-miR-324-3p
- mmu-miR-501-3p
- mmu-miR-26a-5p
- mmu-miR-500-3p

microRNA set: 3',5'-nucleotide bisphosphate phosphatase activity (GO:0097657)
